# protein retention in ER lumen

Organism: Drosophila melanogaster
Source: Gene Ontology annotations
Aspect: biological process
Evidence codes: IBA biological aspect of ancestor; IEA electronic annotation; IMP mutant phenotype

The retention in the endoplasmic reticulum (ER) lumen of soluble resident proteins. Sorting receptors retrieve proteins with ER localization signals, such as KDEL and HDEL sequences or some transmembrane domains, that have escaped to the cis-Golgi network and return them to the ER. Abnormally folded proteins and unassembled subunits are also selectively retained in the ER.

Genes annotated directly (3):
- KdelR (KDEL receptor): involved in, IMP PMID:24204897; IEA; IBA
- CG11857 (uncharacterized protein): involved in, IBA
- CG6766 (uncharacterized protein): involved in, IBA

Identifier: GO:0006621
Parent terms: is a maintenance of protein localization in endoplasmic reticulum
